Gene list: ncRNA processing (GO:0034470)
Species: Caenorhabditis elegans
Database: WormEnrichr library GO Biological Process GeneRIF
Set type: genes linked to the term through PubMed papers that mention both

Genes (42):
- mir-35 (ncRNA)
- fib-1 (rRNA 2'-O-methyltransferase fibrillarin)
- tofu-6 (Embryonic developmental protein tofu-6)
- lin-42 (PAS domain-containing protein;Period protein homolog lin-42)
- teg-1 (GYF domain-containing protein)
- ulp-5 (Ubiquitin-like protease family profile domain-containing protein)
- ain-1 (ALG-1 INteracting protein)
- puf-8 (PUM-HD domain-containing protein)
- pash-1 (DRBM domain-containing protein)
- rack-1 (Small ribosomal subunit protein RACK1)
- prg-1 (Piwi-like protein 1)
- glh-1 (ATP-dependent RNA helicase glh-1)
- adr-1 (A-to-I RNA editing regulator adr-1)
- pup-2 (PAP-associated domain-containing protein)
- drh-3 (Helicase ATP-binding domain-containing protein)
- daf-16 (Forkhead box protein O)
- lin-28 (Protein lin-28)
- rde-4 (DRBM domain-containing protein)
- drh-1 (Helicase ATP-binding domain-containing protein;RNA helicase)
- xrn-2 (5'-3' exoribonuclease 2 homolog)
- ddx-23 (putative ATP-dependent RNA helicase DDX23)
- spe-39 (Spermatogenesis-defective protein 39)
- daf-2 (Insulin-like receptor subunit beta;Protein kinase domain-containing protein;receptor protein-tyrosine kinase)
- tofu-5 (Twenty One u-rna (21U-RNA) biogenesis Fouled Up)
- clk-2 (Telomere length regulation protein clk-2)
- pal-1 (Homeobox protein pal-1)
- adr-2 (Double-stranded RNA-specific adenosine deaminase adr-2)
- agl-1 (Glycogen debranching enzyme)
- ain-2 (ALG-1)
- drsh-1 (Ribonuclease 3)
- tofu-7 (K Homology domain-containing protein)
- alg-1 (Protein argonaute-1)
- ncl-1 (B box-type domain-containing protein;B-box type zinc finger protein ncl-1;RING-type E3 ubiquitin transferase)
- ced-3 (Cell death protein 3 subunit p17)
- dcr-1 (Death-promoting deoxyribonuclease)
- tofu-1 (Schlafen-like protein 1)
- sid-1 (Systemic RNA interference defective protein 1)
- aco-1 (Cytoplasmic aconitate hydratase)
- alg-2 (Protein argonaute-1)
- let-7 (ncRNA)
- tofu-4 (Twenty One u-rna (21U-RNA) biogenesis Fouled Up)
- parn-1 (3'-5' exoribonuclease parn-1)
